Organism: Homo sapiens
Source: Rat Genome Database disease ontology annotations
Evidence codes: EXP inferred from experiment; IAGP association of genotype and phenotype; ISS sequence or structural similarity

Genes annotated directly (1):
- GATA3 (GATA binding protein 3): EXP from CTD PMID:20006695; IAGP from ClinVar; IAGP from OMIM; 12 more

Disease: hypoparathyroidism-deafness-renal disease syndrome
A chromosomal deletion syndrome that is characterized by autosomal dominant inheritance of hypoparathyroidism, sensorineural deafness and progressive renal failure and that has material basis in chromosome deletion that results in haploinsufficiency of the GATA3 gene on chromosome 10p14.
Identifier: DOID:0060878
Synonyms: Barakat syndrome; GATA3-RELATED CONDITION; HDR; HDRS; HDR syndrome; hypoparathyroidism, sensorineural deafness, and renal disease
Parent terms: is a chromosomal deletion syndrome; is a sensorineural hearing loss; is a hypoparathyroidism; is a nephrosis
